microRNA set: Loss of function of MECP2 in Rett syndrome
Species: Homo sapiens
Database: miEAA, miRPathDB Reactome mature

microRNAs (8):
- hsa-miR-34a-3p
- hsa-miR-30a-3p
- hsa-miR-4659a-3p
- hsa-miR-22-3p
- hsa-miR-4313
- hsa-miR-4301
- hsa-miR-1276
- hsa-miR-4659b-3p
